Mbd3 (methyl-CpG binding domain protein 3)
Mus musculus, DoRothEA, low-confidence levels D and E

Confidence scale: A (highest, curated) to E (lowest, predicted from motifs or co-expression)

Confidence D, positive mode of regulation (408):
Vgll4, Hnrnpl, Six1, Notum, Rnf223, Mafa, Stc2, Nipal2, Ccdc88c, Mtmr11, Caskin1, Prpf8, Ppp1r9b, Nadsyn1, Hivep2, Lamb1, Pip5k1a, Shisa9, Marchf10, Mettl21a, Sh3bp2, Nr2f2, Mlph, Bcas3, Icam5,
Dgkz, Tbx1, Akt1, Krt8, Egfl7, Mark4, Mideas, Fscn1, Itgb5, Plekho1, Copz2, Sema4b, Arrb1, Zfpm1, Amz1, Aprt, Rhod, Fam178b, Rbbp8nl, Nherf1, Cbx4, Parp10, Ccdc85c, Gse1, Gsn,
Lad1, Zbtb34, Cbfa2t3, Klhl35, Ttc7, Npr3, Rpgr, Shh, Srebf1, Stk11, Mesp2, Itgb2, S100a2, Gcnt4, Agap2, Ccdc177, Bcar1, Grin2d, Sema4c, Irf2bpl, Zfhx3, Oprl1, Ergic1, Nfix, Tns2,
Pard6b, Cic, Foxp2, Ltbp4, Ankrd9, Plxnc1, Dlx4, Bcam, Cyp24a1, Fibcd1, Helz2, Mgll, Rasal1, Efna3, C1qtnf12, Sdc1, Ccdc57, Npr1, Gtf2ird1, Bcl9l, Sulf2, Sgk3, Fbrsl1, Ace, Actb,
Sptbn4, Dpf1, Tob1, Hdac11, Col6a1, Mir21a, Myo18a, Rai1, Ccn5, Mnt, Epn3, Slc6a6, Oplah, Calm5, Fkbp5, Aldoart2, Krt7, Epha2, Tubb4b, Rgs11, Ptch1, Rho, Il4ra, Dab2ip, Sptbn2,
Nhsl3, Ssh3, Mtss2, Nptx1, Baiap2, Col5a1, Cyb561, Hrk, Cpne7, Zmiz1, Plcb3, Rmnd5b, Tmem184a, Crip2, Esrp2, Celsr2, Wnt11, Dnpep, Rbfox3, Tcirg1, Atoh8, Igf1r, Dpep1, Csrp1, Rarg,
Entpd8, Clic3, Ercc1, Birc7, Ndufaf6, Itgb4, Col18a1, Cables2, Zfp512b, Adss1, Speg, Esr1, Gatad2a, Arl8a, Sall4, Gramd1a, Hes1, Plekhg3, Kcnq2, Osbpl2, Bcl2l11, Adap1, Bcl3, Eeig2, Phospho1,
Kcnn1, Nol3, Mafk, Cdc42ep4, Aldh3b1, Crispld2, Dmpk, Aldoa, Ccnd1, Rasl10a, Tle3, Nrarp, Tcea2, Dbn1, Igf2bp1, Adgrb1, Micall2, Arrdc2, Vps37c, Myc, Sdk2, Spink4, S100a10, Cers2, Nacc2,
Gata3, Pde4a, Pcdh1, Pcyt1a, Cirbp, Gata5, Tmem9, Pik3r2, Samd11, Flna, Dapk1, Gata2, Cacng4, Tbkbp1, Arhgef1, Nherf2, Lingo1, Ripor1, Pmepa1, Smad6, Bmp7, Eeig1, Bmp4, Lrrc14, Tnrc18,
Lrfn4, Chst12, Impdh1, Esrp1, Nr4a1, Kdm2b, Sqstm1, Lhx2, Radil, Ncor2, Recql5, Eppk1, Plec, Ncoa3, Piezo1, Pld1, Rad9a, Adcy5, Zfp36l1, Ahnak, Cdhr2, Litaf, Tmem121, Ralgds, Hes7,
Prkch, Ahnak2, Cxxc5, Msi2, Cpt1a, Tsku, Gnas, Spire2, Greb1, Fndc11, Krt18, Proser2, Abca2, Cmip, Calm4, Krt80, Ogfr, Trib1, Lfng, Gcgr, Prpf31, Sox18, Nfatc2, Zfp839, Cldn4,
Adamtsl4, Exoc3l4, Dusp1, Abcc3, Krt19, Prickle2, Llgl2, Rapgef4, Slc46a2, Il15ra, Slc16a3, Pdxk, Evl, Grhl2, Atg16l2, Prex1, Arc, Tmem134, Unc5a, Vmp1, Vasp, Tnk2, Minar1, Mta1, Tmem94,
Col1a1, Prph, Lama5, Eml2, Agpat2, Sult2b1, Myo15b, Slc45a3, Mrgbp, Rab15, Dscam, Tfap2c, Sema3b, Degs2, Chrna4, Pkd1l2, Fam174b, Adrm1, Begain, Uncx, Cnnm4, Crip1, Anp32e, Mir23a, Cebpb,
Ltbp3, Pwwp2b, Niban2, Rhpn1, Pxn, Zbtb7b, Prdm12, Uckl1, Ripor3, S100a16, Ajuba, Mrc2, Dock6, Efna1, Cuedc1, Kcnma1, Axin2, Tfap2a, Ppl, Plxnd1, Tmem229b, Rcor1, Furin, Aspg, Spdef,
Abhd16b, Stard10, Cux1, Inf2, Pkp1, Jag2, Cgn, Tnfaip2, Ckb, Igdcc4, Vgf, Pak4, Camk2b, Sphk1, Bfsp1, Shank2, Slc19a1, Eef1a2, Tbx2, Upk2, Hspb1, Ngfr, H3f3b, Asb13, Rxra,
Syt12, Arhgef16, Arhgef4, Sstr5, Dgat1, Id2, Sox13, Sipa1, Srrm3, Ptk6, Cyp27b1, Zbtb46, Tns3, Cercam, Tff1, Ephb4, Ier5, Rhbdf1, Ca4, Msln, Kdm6b, Kcnh2, Gpsm1, Tbcd, Foxa1,
N4bp3, Ntmt1, Zmynd8, Nxph4, Lmna, Aldoart1, Mast1, Keap1
